CAMK2D-related neurodevelopmental disorder and dilated cardiomyopathy
Homo sapiens, GenCC gene-disease validity submissions

Identifier: MONDO:1040008

Genes (1):
- CAMK2D (calcium/calmodulin dependent protein kinase II delta): moderate (autosomal dominant, G2P) PMID:38272033; strong (autosomal dominant, ClinGen) PMID:12676814 PMID:16185778
